Congenital cerebral hernia
Homo sapiens, DisGeNET, all sources

UMLS: C0014065
Class: Congenital Abnormality

Score 0.1 to 0.3 (74):
- NID1 (nidogen 1)
- FKTN (fukutin)
- MSX2 (msh homeobox 2)
- MKS1 (MKS transition zone complex subunit 1)
- TMEM67 (transmembrane protein 67)
- ARL3 (ARF like GTPase 3)
- CRX (cone-rod homeobox)
- FGFR1 (fibroblast growth factor receptor 1)
- FGFR3 (fibroblast growth factor receptor 3)
- FLNA (filamin A)
- FLNB (filamin B)
- GUCY2D (guanylate cyclase 2D, retinal)
- RBPJ (recombination signal binding protein for immunoglobulin kappa J region)
- IMPDH1 (inosine monophosphate dehydrogenase 1)
- KCNJ13 (potassium inwardly rectifying channel subfamily J member 13)
- NOTCH1 (notch receptor 1)
- NPHP1 (nephrocystin 1)
- PCYT1A (phosphate cytidylyltransferase 1A, choline)
- RPE65 (retinoid isomerohydrolase RPE65)
- TCOF1 (treacle ribosome biogenesis factor 1)
- TULP1 (TUB like protein 1)
- LRAT (lecithin retinol acyltransferase)
- POLR1C (RNA polymerase I and III subunit C)
- IQCB1 (IQ motif containing B1)
- CEP104 (centrosomal protein 104)
- IFT140 (intraflagellar transport 140)
- KIAA0586 (KIAA0586)
- PIBF1 (progesterone immunomodulatory binding factor 1)
- ZNF423 (zinc finger protein 423)
- KATNIP (katanin interacting protein)
- RPGRIP1L (RPGRIP1 like)
- CRB1 (crumbs cell polarity complex component 1)
- GRIP1 (glutamate receptor interacting protein 1)
- AIPL1 (AIP like 1 HSP90 co-chaperone)
- B9D1 (B9 domain containing 1)
- WDPCP (WD repeat containing planar cell polarity effector)
- POLR1D (RNA polymerase I and III subunit D)
- TMEM216 (transmembrane protein 216)
- TMEM138 (transmembrane protein 138)
- DLL4 (delta like canonical Notch ligand 4)
- AHI1 (Abelson helper integration site 1)
- CEP55 (centrosomal protein 55)
- SPATA7 (spermatogenesis associated 7)
- INPP5E (inositol polyphosphate-5-phosphatase E)
- RPGRIP1 (RPGR interacting protein 1)
- ARHGAP31 (Rho GTPase activating protein 31)
- CC2D2A (coiled-coil and C2 domain containing 2A)
- DOCK6 (dedicator of cytokinesis 6)
- ZSWIM6 (zinc finger SWIM-type containing 6)
- ALX4 (ALX homeobox 4)
- NMNAT1 (nicotinamide nucleotide adenylyltransferase 1)
- TMEM237 (transmembrane protein 237)
- CPLANE1 (ciliogenesis and planar polarity effector complex subunit 1)
- TMEM231 (transmembrane protein 231)
- TCTN1 (tectonic family member 1)
- CSPP1 (centrosome and spindle pole associated protein 1)
- TCTN2 (tectonic family member 2)
- FRAS1 (Fraser extracellular matrix complex subunit 1)
- CEP290 (centrosomal protein 290)
- ARMC9 (armadillo repeat containing 9)
- B9D2 (B9 domain containing 2)
- TMEM107 (transmembrane protein 107)
- USP45 (ubiquitin specific peptidase 45)
- CEP41 (centrosomal protein 41)
- RDH12 (retinol dehydrogenase 12)
- CEP120 (centrosomal protein 120)
- LCA5 (lebercilin LCA5)
- ARL13B (ARF like GTPase 13B)
- HYLS1 (HYLS1 centriolar and ciliogenesis associated)
- EOGT (EGF domain specific O-linked N-acetylglucosamine transferase)
- FREM2 (FRAS1 related extracellular matrix 2)
- RD3 (RD3 regulator of GUCY2D)
- GDF6 (growth differentiation factor 6)
- CRPPA (CDP-L-ribitol pyrophosphorylase A)

Score below 0.1, mostly text-mined (19):
CSF2, LAMC2, ALX3, BBS2, CASP3, CASP8, CASP9, LAMC1, PAX3, SOX2, TFAP2A, TP53, MMRN1, SUFU, GRHL3, RMND5A, FUZ, COL18A1, DNAI3
